yeast-form cell wall
Candida albicans SC5314, Gene Ontology annotations

The wall surrounding a cell of a dimorphic fungus growing in the single-cell budding yeast form, in contrast to the filamentous or hyphal form.

Identifier: GO:0030445
Parent terms: is a fungal-type cell wall
Aspect: cellular component
Evidence codes: IBA biological aspect of ancestor; IDA direct assay

Genes annotated directly (56):
- ADH1 (Adh1p): located in, IDA PMID:26087349; IDA PMID:12782322
- AHP1 (thioredoxin peroxidase): located in, IDA PMID:26087349
- ALS1 (adhesin factor ALS1): located in, IDA PMID:15302828; IDA PMID:18712765 | is active in, IBA
- ALS3 (adhesin ALS3): located in, IDA PMID:18712765 | is active in, IBA
- ALS4 (Als4p): located in, IDA PMID:15302828; IDA PMID:19555771 | is active in, IBA
- BGL2 (glucan 1,3-beta-glucosidase): located in, IDA PMID:18712765
- BMH1 (14-3-3 family protein): located in, IDA PMID:12782322
- C5_02110W_A: located in, IDA PMID:26087349
- CAALFM_C102330CA (60S ribosomal protein uL24): located in, IDA PMID:26087349
- CAALFM_CR08480CA (40S ribosomal protein uS14): located in, IDA PMID:26087349
- CDC19 (pyruvate kinase): located in, IDA PMID:12782322
- CEF3 (translation elongation factor EF-3): located in, IDA PMID:12782322
- CHT2 (GPI-linked chitinase CHT2): located in, IDA PMID:15302828; IDA PMID:19555771; IDA PMID:18712765
- CRD2 (Crd2p): located in, IDA PMID:26087349
- CRH11 (transglycosylase): located in, IDA PMID:15302828; IDA PMID:19555771; IDA PMID:18712765
- CYP1 (peptidylprolyl isomerase): located in, IDA PMID:26087349
- ECM33 (Ecm33p): located in, IDA PMID:15302828; IDA PMID:18712765
- EFT2 (elongation factor 2): located in, IDA PMID:12782322
- ENO1 (phosphopyruvate hydratase): located in, IDA PMID:26087349; IDA PMID:9043108; IDA PMID:7658300
- GLX3 (glutathione-independent methylglyoxalase): located in, IDA PMID:26087349
- HEM13 (coproporphyrinogen oxidase): located in, IDA PMID:12782322
- HSP12 (Hsp12p): located in, IDA PMID:26087349
- HSP70 (Hsp70 family chaperone): located in, IDA PMID:9043108; IDA PMID:12782322
- MP65 (putative family 17 glucosidase): located in, IDA PMID:26087349; IDA PMID:15302828; IDA PMID:19555771; IDA PMID:18712765
- NOT5 (CCR4-NOT core subunit): located in, IDA PMID:12787355
- PDC11 (indolepyruvate decarboxylase 1): located in, IDA PMID:26087349
- PGA30 (Pga30p): located in, IDA PMID:18712765
- PGA31 (Pga31p): located in, IDA PMID:18712765
- PGA4 (1,3-beta-glucanosyltransferase): located in, IDA PMID:15302828; IDA PMID:18712765
- PGA45 (Pga45p): located in, IDA PMID:18712765
- PGK1 (phosphoglycerate kinase): located in, IDA PMID:26087349
- PHR1 (Phr1p): located in, IDA PMID:15302828; IDA PMID:18712765
- PHR2 (1,3-beta-glucanosyltransferase): located in, IDA PMID:19555771; IDA PMID:18712765
- PIR1 (beta-1,3-glucan linked protein): located in, IDA PMID:15302828; IDA PMID:19555771
- RBE1 (sterol-binding protein): located in, IDA PMID:30080909
- RBT5 (Rbt5p): located in, IDA PMID:15302828
- RHD3 (Rhd3p): located in, IDA PMID:15302828; IDA PMID:21602216; IDA PMID:19555771; IDA PMID:18712765
- RPL38 (60S ribosomal protein eL38): located in, IDA PMID:26087349
- RPS14B (40S ribosomal protein uS11): located in, IDA PMID:26087349
- RPS20 (40S ribosomal protein uS10): located in, IDA PMID:26087349
- RPS6A (40S ribosomal protein eS6): located in, IDA PMID:12782322
- SDH2 (succinate dehydrogenase iron-sulfur protein subunit): located in, IDA PMID:12782322
- SOD4 (Sod4p): located in, IDA PMID:15302828; IDA PMID:21602216; IDA PMID:19555771; IDA PMID:18712765; 1 more
- SRB1 (mannose-1-phosphate guanylyltransferase): located in, IDA PMID:12782322
- SSB1 (Hsp70 family ATPase): located in, IDA PMID:12782322
- SSC1 (Hsp70 family ATPase): located in, IDA PMID:12782322
- SSR1 (Ssr1p): located in, IDA PMID:15302828; IDA PMID:18712765
- TAL1 (sedoheptulose-7-phosphate:D-glyceraldehyde-3-phosphate transaldolase): located in, IDA PMID:26087349
- TDH3 (glyceraldehyde-3-phosphate dehydrogenase (phosphorylating)): located in, IDA PMID:26087349; IDA PMID:12782322; IDA PMID:9573088
- TEF1 (translation elongation factor EF-1 alpha): located in, IDA PMID:12782322
- TEF2 (translation elongation factor EF-1 alpha): located in, IDA PMID:26087349
- TKL1 (transketolase): located in, IDA PMID:12782322
- UGP1 (UTP glucose-1-phosphate uridylyltransferase): located in, IDA PMID:12782322
- UTR2 (Utr2p): located in, IDA PMID:18712765
- WH11 (Wh11p): located in, IDA PMID:26087349
- YWP1 (Ywp1p): located in, IDA PMID:15302828; IDA PMID:15870471; IDA PMID:21602216; IDA PMID:19555771; 1 more

Genes annotated directly: is active in, IBA (5):
ALS6, ALS5, ALS7, ALS9, ALS2
